Transcription factor: NR3C1 (nuclear receptor subfamily 3 group C member 1)
Species: Homo sapiens
Database: TransmiR v3, ChIP-seq

Level 1: binding at a predicted promoter (595):
hsa-mir-646, hsa-mir-6753, hsa-mir-6717, hsa-mir-4277, hsa-mir-4309, hsa-mir-3202-1, hsa-mir-4539, hsa-mir-3619, hsa-mir-1255b-1, hsa-mir-5188, hsa-mir-10399, hsa-mir-1301, hsa-mir-3126, hsa-mir-11401, hsa-mir-3650, hsa-mir-7157, hsa-mir-3913-2, hsa-mir-124-3, hsa-mir-3918, hsa-mir-3668, hsa-mir-608, hsa-mir-4462, hsa-mir-12133, hsa-mir-944, hsa-mir-128-2,
hsa-mir-4508, hsa-mir-6505, hsa-mir-4686, hsa-mir-3978, hsa-mir-4638, hsa-mir-938, hsa-mir-219a-2, hsa-mir-5590, hsa-mir-8070, hsa-mir-6846, hsa-mir-2117, hsa-mir-1228, hsa-mir-5186, hsa-mir-219a-1, hsa-mir-5191, hsa-mir-1244-3, hsa-mir-3150b, hsa-mir-137, hsa-mir-6724-3, hsa-mir-197, hsa-mir-10393, hsa-mir-4317, hsa-mir-4664, hsa-mir-5694, hsa-mir-548t,
hsa-mir-3180-1, hsa-mir-4455, hsa-mir-5684, hsa-mir-6511a-2, hsa-mir-3180-3, hsa-mir-483, hsa-mir-3910-1, hsa-mir-6842, hsa-mir-4258, hsa-mir-544a, hsa-mir-1843, hsa-mir-12127, hsa-mir-12117, hsa-mir-4667, hsa-mir-2682, hsa-mir-329-1, hsa-mir-4699, hsa-mir-1277, hsa-mir-4489, hsa-mir-3117, hsa-mir-1302-2, hsa-mir-12131, hsa-mir-561, hsa-mir-338, hsa-mir-1289-1,
hsa-mir-7-3, hsa-mir-1252, hsa-mir-133a-1, hsa-mir-6076, hsa-mir-3155b, hsa-mir-1205, hsa-mir-4793, hsa-mir-1208, hsa-mir-4696, hsa-mir-3666, hsa-mir-657, hsa-mir-141, hsa-mir-3915, hsa-mir-8088, hsa-mir-6772, hsa-mir-3179-2, hsa-mir-4665, hsa-mir-146b, hsa-mir-4760, hsa-mir-330, hsa-mir-1267, hsa-mir-29c, hsa-mir-4679-2, hsa-mir-15a, hsa-mir-4784,
hsa-mir-8066, hsa-mir-3180-2, hsa-mir-3613, hsa-mir-650, hsa-mir-6777, hsa-mir-1469, hsa-mir-4433a, hsa-mir-568, hsa-mir-3923, hsa-mir-4775, hsa-mir-380, hsa-mir-4265, hsa-mir-770, hsa-mir-6744, hsa-mir-6077, hsa-mir-1302-3, hsa-mir-4785, hsa-mir-1537, hsa-mir-4492, hsa-mir-6823, hsa-mir-5683, hsa-mir-5700, hsa-mir-4519, hsa-mir-3648-1, hsa-mir-10398,
hsa-mir-8071-2, hsa-mir-4465, hsa-mir-8067, hsa-mir-7153, hsa-mir-606, hsa-mir-3166, hsa-mir-1972-2, hsa-mir-6715b, hsa-mir-4690, hsa-mir-4442, hsa-mir-4421, hsa-mir-329-2, hsa-mir-889, hsa-mir-151a, hsa-mir-6867, hsa-mir-8075, hsa-mir-195, hsa-mir-551a, hsa-mir-132, hsa-mir-126, hsa-mir-5699, hsa-mir-3914-1, hsa-mir-200b, hsa-mir-4635, hsa-mir-1299,
hsa-mir-7852, hsa-mir-6721, hsa-mir-4758, hsa-mir-345, hsa-mir-3689d-2, hsa-mir-298, hsa-mir-6784, hsa-mir-6731, hsa-mir-4645, hsa-mir-494, hsa-mir-548d-2, hsa-mir-548e, hsa-mir-4671, hsa-mir-8063, hsa-mir-4537, hsa-mir-4750, hsa-mir-1263, hsa-mir-4495, hsa-mir-5190, hsa-mir-548ap, hsa-mir-101-1, hsa-mir-183, hsa-mir-3186, hsa-mir-7850, hsa-mir-182,
hsa-mir-3686, hsa-mir-3194, hsa-mir-27b, hsa-mir-3606, hsa-mir-7109, hsa-mir-9986, hsa-mir-6756, hsa-mir-2681, hsa-mir-4328, hsa-mir-181b-2, hsa-mir-4316, hsa-mir-3689e, hsa-mir-604, hsa-mir-4521, hsa-mir-6795, hsa-mir-1260b, hsa-mir-24-1, hsa-mir-1179, hsa-mir-6815, hsa-mir-3661, hsa-mir-1207, hsa-mir-1302-10, hsa-mir-6814, hsa-mir-3675, hsa-mir-2861,
hsa-mir-670, hsa-mir-29b-2, hsa-mir-3609, hsa-mir-6770-2, hsa-mir-6796, hsa-mir-587, hsa-mir-548o, hsa-mir-181c, hsa-mir-204, hsa-mir-557, hsa-mir-9902-1, hsa-mir-9851, hsa-mir-3159, hsa-mir-4767, hsa-mir-548an, hsa-mir-323a, hsa-mir-6513, hsa-mir-6738, hsa-mir-4729, hsa-mir-4516, hsa-mir-1193, hsa-mir-3143, hsa-mir-543, hsa-mir-181a-1, hsa-mir-4288,
hsa-mir-10526, hsa-mir-3151, hsa-mir-3660, hsa-mir-548f-5, hsa-mir-4437, hsa-mir-1538, hsa-mir-3960, hsa-mir-11181, hsa-mir-3148, hsa-mir-4503, hsa-mir-4420, hsa-mir-200c, hsa-mir-3688-2, hsa-mir-6089-1, hsa-mir-4280, hsa-mir-9898, hsa-mir-5703, hsa-mir-6129, hsa-mir-3174, hsa-mir-4278, hsa-mir-6782, hsa-mir-4529, hsa-mir-634, hsa-mir-3179-3, hsa-mir-3184,
hsa-mir-548f-2, hsa-mir-2114, hsa-mir-12121, hsa-mir-1224, hsa-mir-4772, hsa-mir-5087, hsa-mir-4322, hsa-mir-296, hsa-mir-4678, hsa-mir-3975, hsa-mir-6736, hsa-mir-328, hsa-mir-200a, hsa-mir-5707, hsa-mir-4477a, hsa-mir-1184-1, hsa-mir-1185-2, hsa-mir-190a, hsa-mir-6861, hsa-mir-6090, hsa-mir-548f-3, hsa-mir-23a, hsa-mir-486-1, hsa-mir-6081, hsa-mir-4429,
hsa-mir-7845, hsa-mir-3622b, hsa-mir-34a, hsa-mir-27a, hsa-mir-1470, hsa-mir-1256, hsa-mir-5586, hsa-mir-10522, hsa-mir-4680, hsa-mir-6132, hsa-mir-6072, hsa-mir-4491, hsa-mir-629, hsa-mir-4764, hsa-mir-539, hsa-mir-12122, hsa-mir-652, hsa-mir-1915, hsa-mir-4276, hsa-mir-3649, hsa-mir-4716, hsa-mir-12136, hsa-mir-12124, hsa-mir-12115, hsa-mir-3919,
hsa-mir-4681, hsa-mir-5692c-2, hsa-mir-4505, hsa-mir-4290, hsa-mir-5692a-1, hsa-mir-3125, hsa-mir-6529, hsa-mir-802, hsa-mir-3621, hsa-mir-3646, hsa-mir-212, hsa-mir-5093, hsa-mir-497, hsa-mir-10396a, hsa-mir-4425, hsa-mir-1972-1, hsa-mir-1238, hsa-mir-4487, hsa-mir-4800, hsa-mir-1245b, hsa-mir-548z, hsa-mir-10392, hsa-mir-1270, hsa-mir-9902-2, hsa-mir-3921,
hsa-mir-203b, hsa-mir-9-2, hsa-mir-6809, hsa-mir-7112, hsa-mir-6754, hsa-mir-4260, hsa-mir-5705, hsa-mir-1302-7, hsa-mir-12128, hsa-mir-4676, hsa-mir-4256, hsa-mir-759, hsa-mir-6769b, hsa-mir-221, hsa-mir-3183, hsa-mir-7114, hsa-mir-1269b, hsa-mir-8079, hsa-mir-4694, hsa-mir-4794, hsa-mir-4705, hsa-mir-6510, hsa-mir-6863, hsa-mir-4418, hsa-mir-582,
hsa-mir-603, hsa-mir-1245a, hsa-mir-8089, hsa-mir-492, hsa-mir-487b, hsa-mir-4660, hsa-mir-4713, hsa-mir-3188, hsa-mir-6774, hsa-mir-6829, hsa-mir-1272, hsa-mir-7853, hsa-mir-122b, hsa-mir-4319, hsa-mir-4737, hsa-mir-548h-5, hsa-mir-12125, hsa-mir-3190, hsa-mir-299, hsa-mir-5004, hsa-mir-4460, hsa-mir-4289, hsa-mir-1910, hsa-mir-5701-1, hsa-mir-3648-2,
hsa-mir-4531, hsa-mir-4287, hsa-mir-548ag-2, hsa-mir-378h, hsa-mir-548av, hsa-mir-6085, hsa-mir-4538, hsa-mir-615, hsa-mir-10a, hsa-mir-33b, hsa-mir-548aj-1, hsa-mir-3689a, hsa-mir-1234, hsa-mir-1185-1, hsa-mir-384, hsa-mir-4513, hsa-mir-4711, hsa-mir-6126, hsa-mir-7848, hsa-mir-12129, hsa-mir-6811, hsa-mir-381, hsa-mir-649, hsa-mir-3679, hsa-mir-9-3,
hsa-mir-181a-2, hsa-mir-1258, hsa-mir-760, hsa-mir-5696, hsa-mir-125b-1, hsa-mir-5787, hsa-mir-4514, hsa-mir-513b, hsa-mir-8082, hsa-mir-6745, hsa-mir-3929, hsa-mir-4752, hsa-mir-12135, hsa-mir-6883, hsa-mir-3170, hsa-mir-5589, hsa-mir-4710, hsa-mir-6073, hsa-mir-7973-1, hsa-mir-181d, hsa-mir-4754, hsa-mir-4526, hsa-mir-3199-1, hsa-mir-6808, hsa-mir-5571,
hsa-mir-23b, hsa-mir-6730, hsa-mir-3671, hsa-mir-3907, hsa-mir-4530, hsa-mir-6794, hsa-mir-9899, hsa-mir-3714, hsa-mir-941-1, hsa-mir-5195, hsa-mir-6127, hsa-mir-5693, hsa-mir-4522, hsa-mir-7159, hsa-mir-6071, hsa-mir-6716, hsa-mir-6724-1, hsa-mir-10401, hsa-mir-563, hsa-mir-3198-1, hsa-mir-1247, hsa-mir-4496, hsa-mir-5194, hsa-mir-10395, hsa-mir-1260a,
hsa-mir-4746, hsa-mir-4776-1, hsa-mir-4742, hsa-mir-3927, hsa-mir-7846, hsa-mir-12118, hsa-mir-12119, hsa-mir-12113, hsa-mir-4726, hsa-mir-6500, hsa-mir-429, hsa-mir-4452, hsa-mir-3674, hsa-mir-3936, hsa-mir-211, hsa-mir-4507, hsa-mir-3672, hsa-mir-3185, hsa-mir-941-4, hsa-mir-3689c, hsa-mir-550b-1, hsa-mir-1250, hsa-mir-6760, hsa-mir-3622a, hsa-mir-4439,
hsa-mir-181b-1, hsa-mir-941-5, hsa-mir-4298, hsa-mir-4708, hsa-mir-8076, hsa-mir-655, hsa-mir-4632, hsa-mir-4520-2, hsa-mir-7978, hsa-mir-4736, hsa-mir-16-1, hsa-mir-595, hsa-mir-6763, hsa-mir-6773, hsa-mir-4740, hsa-mir-6715a, hsa-mir-6813, hsa-mir-3681, hsa-mir-4712, hsa-mir-325, hsa-mir-1913, hsa-mir-5011, hsa-mir-3934, hsa-mir-129-2, hsa-mir-6732,
hsa-mir-5010, hsa-mir-941-2, hsa-mir-24-2, hsa-mir-4674, hsa-mir-4304, hsa-mir-6124, hsa-mir-3197, hsa-mir-5584, hsa-mir-3196, hsa-mir-5197, hsa-mir-9903, hsa-mir-3200, hsa-mir-3913-1, hsa-mir-4486, hsa-mir-4802, hsa-mir-10525, hsa-mir-1302-5, hsa-mir-663a, hsa-mir-645, hsa-mir-4650-1, hsa-mir-153-2, hsa-mir-222, hsa-mir-7-2, hsa-mir-4499, hsa-mir-4757,
hsa-mir-495, hsa-mir-5685, hsa-mir-3908, hsa-mir-2392, hsa-mir-3202-2, hsa-mir-3178, hsa-mir-619, hsa-mir-10397, hsa-mir-7152, hsa-mir-3689b, hsa-mir-6509, hsa-mir-4266, hsa-mir-3925, hsa-mir-320e, hsa-mir-95, hsa-mir-4294, hsa-mir-1273h, hsa-mir-3928, hsa-mir-1206, hsa-mir-1-2, hsa-mir-3678, hsa-mir-379, hsa-mir-4502, hsa-mir-3689d-1, hsa-mir-1255a,
hsa-mir-4255, hsa-mir-3168, hsa-mir-758, hsa-mir-103b-2, hsa-mir-1197, hsa-mir-206, hsa-mir-1284, hsa-mir-4284, hsa-mir-5187, hsa-mir-96, hsa-mir-4734, hsa-mir-4649, hsa-mir-4790, hsa-mir-4310, hsa-mir-1285-2, hsa-mir-1243, hsa-mir-2276, hsa-mir-2110, hsa-mir-6859-2, hsa-mir-1286, hsa-mir-4269, hsa-mir-3926-2, hsa-mir-941-3, hsa-mir-10523, hsa-mir-378i,
hsa-mir-6080, hsa-mir-6828, hsa-mir-411, hsa-mir-26a-1, hsa-mir-6841, hsa-mir-564, hsa-mir-486-2, hsa-mir-4446, hsa-mir-4281, hsa-mir-548h-2, hsa-mir-10394, hsa-mir-3689f, hsa-mir-135a-2, hsa-mir-584, hsa-mir-3124, hsa-mir-8057, hsa-mir-12130, hsa-mir-3943, hsa-mir-1251, hsa-mir-548at

Level 2: binding at a promoter supported by high-throughput data (650):
hsa-let-7a-1, hsa-let-7a-2, hsa-let-7a-3, hsa-let-7b, hsa-let-7c, hsa-let-7d, hsa-let-7e, hsa-let-7f-1, hsa-let-7f-2, hsa-let-7g, hsa-let-7i, hsa-mir-1-1, hsa-mir-100, hsa-mir-101-2, hsa-mir-103a-1, hsa-mir-103a-2, hsa-mir-106b, hsa-mir-107, hsa-mir-1178, hsa-mir-1180, hsa-mir-1181, hsa-mir-1183, hsa-mir-1200, hsa-mir-1204, hsa-mir-1226,
hsa-mir-1227, hsa-mir-1229, hsa-mir-1231, hsa-mir-1236, hsa-mir-1237, hsa-mir-1244-1, hsa-mir-1248, hsa-mir-1249, hsa-mir-1254-1, hsa-mir-1255b-2, hsa-mir-1257, hsa-mir-125a, hsa-mir-125b-2, hsa-mir-1266, hsa-mir-1268b, hsa-mir-1271, hsa-mir-1273c, hsa-mir-1273d, hsa-mir-1276, hsa-mir-1278, hsa-mir-128-1, hsa-mir-1281, hsa-mir-1282, hsa-mir-1285-1, hsa-mir-1287,
hsa-mir-1288, hsa-mir-1290, hsa-mir-1291, hsa-mir-1292, hsa-mir-1293, hsa-mir-1294, hsa-mir-1296, hsa-mir-1302-11, hsa-mir-1302-4, hsa-mir-1303, hsa-mir-1304, hsa-mir-1305, hsa-mir-1306, hsa-mir-1307, hsa-mir-130a, hsa-mir-130b, hsa-mir-1322, hsa-mir-133a-2, hsa-mir-1343, hsa-mir-135b, hsa-mir-138-1, hsa-mir-140, hsa-mir-142, hsa-mir-146a, hsa-mir-147b,
hsa-mir-148b, hsa-mir-149, hsa-mir-150, hsa-mir-1539, hsa-mir-155, hsa-mir-15b, hsa-mir-16-2, hsa-mir-17, hsa-mir-1825, hsa-mir-185, hsa-mir-186, hsa-mir-18a, hsa-mir-1908, hsa-mir-1909, hsa-mir-191, hsa-mir-1914, hsa-mir-193a, hsa-mir-193b, hsa-mir-194-1, hsa-mir-1976, hsa-mir-198, hsa-mir-199a-2, hsa-mir-199b, hsa-mir-19a, hsa-mir-19b-1,
hsa-mir-203a, hsa-mir-20a, hsa-mir-21, hsa-mir-210, hsa-mir-2116, hsa-mir-214, hsa-mir-215, hsa-mir-218-1, hsa-mir-22, hsa-mir-223, hsa-mir-224, hsa-mir-2277, hsa-mir-2278, hsa-mir-2355, hsa-mir-2467, hsa-mir-25, hsa-mir-26a-2, hsa-mir-26b, hsa-mir-28, hsa-mir-2909, hsa-mir-29a, hsa-mir-29b-1, hsa-mir-301a, hsa-mir-301b, hsa-mir-3064,
hsa-mir-30a, hsa-mir-30b, hsa-mir-30c-1, hsa-mir-30c-2, hsa-mir-30d, hsa-mir-30e, hsa-mir-31, hsa-mir-3115, hsa-mir-3121, hsa-mir-3122, hsa-mir-3127, hsa-mir-3128, hsa-mir-3130-2, hsa-mir-3132, hsa-mir-3133, hsa-mir-3134, hsa-mir-3136, hsa-mir-3137, hsa-mir-3138, hsa-mir-3139, hsa-mir-3140, hsa-mir-3142, hsa-mir-3145, hsa-mir-3146, hsa-mir-3150a,
hsa-mir-3152, hsa-mir-3153, hsa-mir-3154, hsa-mir-3155a, hsa-mir-3156-2, hsa-mir-3157, hsa-mir-3158-1, hsa-mir-3160-1, hsa-mir-3162, hsa-mir-3163, hsa-mir-3164, hsa-mir-3165, hsa-mir-3173, hsa-mir-3176, hsa-mir-3177, hsa-mir-3179-1, hsa-mir-3179-4, hsa-mir-3181, hsa-mir-3191, hsa-mir-3192, hsa-mir-3193, hsa-mir-3198-2, hsa-mir-3199-2, hsa-mir-32, hsa-mir-320a,
hsa-mir-320b-2, hsa-mir-324, hsa-mir-326, hsa-mir-339, hsa-mir-33a, hsa-mir-340, hsa-mir-342, hsa-mir-3605, hsa-mir-3607, hsa-mir-3610, hsa-mir-3611, hsa-mir-3614, hsa-mir-3615, hsa-mir-3618, hsa-mir-3651, hsa-mir-3652, hsa-mir-3653, hsa-mir-3654, hsa-mir-3655, hsa-mir-3656, hsa-mir-3657, hsa-mir-3658, hsa-mir-365a, hsa-mir-365b, hsa-mir-3662,
hsa-mir-3664, hsa-mir-3667, hsa-mir-3677, hsa-mir-3680-1, hsa-mir-3680-2, hsa-mir-3684, hsa-mir-3691, hsa-mir-3692, hsa-mir-378a, hsa-mir-378d-2, hsa-mir-3909, hsa-mir-3912, hsa-mir-3916, hsa-mir-3917, hsa-mir-3922, hsa-mir-3926-1, hsa-mir-3939, hsa-mir-3940, hsa-mir-3941, hsa-mir-3942, hsa-mir-3944, hsa-mir-3973, hsa-mir-423, hsa-mir-424, hsa-mir-425,
hsa-mir-4259, hsa-mir-4263, hsa-mir-4285, hsa-mir-4292, hsa-mir-4293, hsa-mir-4295, hsa-mir-4296, hsa-mir-4306, hsa-mir-4307, hsa-mir-4308, hsa-mir-4315-1, hsa-mir-4315-2, hsa-mir-4323, hsa-mir-4326, hsa-mir-4422, hsa-mir-4424, hsa-mir-4434, hsa-mir-4435-1, hsa-mir-4435-2, hsa-mir-4438, hsa-mir-4440, hsa-mir-4441, hsa-mir-4444-1, hsa-mir-4448, hsa-mir-4449,
hsa-mir-4451, hsa-mir-4453, hsa-mir-4457, hsa-mir-4458, hsa-mir-4459, hsa-mir-4461, hsa-mir-4467, hsa-mir-4469, hsa-mir-4470, hsa-mir-4476, hsa-mir-4479, hsa-mir-4480, hsa-mir-4482, hsa-mir-4485, hsa-mir-4498, hsa-mir-4504, hsa-mir-4506, hsa-mir-450a-1, hsa-mir-450a-2, hsa-mir-450b, hsa-mir-4511, hsa-mir-4512, hsa-mir-4515, hsa-mir-4517, hsa-mir-4518,
hsa-mir-452, hsa-mir-4523, hsa-mir-4524a, hsa-mir-4525, hsa-mir-454, hsa-mir-4540, hsa-mir-4633, hsa-mir-4636, hsa-mir-4637, hsa-mir-4639, hsa-mir-4640, hsa-mir-4641, hsa-mir-4642, hsa-mir-4644, hsa-mir-4646, hsa-mir-4647, hsa-mir-4648, hsa-mir-4651, hsa-mir-4653, hsa-mir-4655, hsa-mir-4657, hsa-mir-4658, hsa-mir-4659a, hsa-mir-4663, hsa-mir-4666a,
hsa-mir-4668, hsa-mir-4669, hsa-mir-4672, hsa-mir-4673, hsa-mir-4677, hsa-mir-4685, hsa-mir-4687, hsa-mir-4688, hsa-mir-4691, hsa-mir-4695, hsa-mir-4700, hsa-mir-4706, hsa-mir-4707, hsa-mir-4720, hsa-mir-4721, hsa-mir-4723, hsa-mir-4725, hsa-mir-4727, hsa-mir-4728, hsa-mir-4730, hsa-mir-4731, hsa-mir-4738, hsa-mir-4741, hsa-mir-4744, hsa-mir-4745,
hsa-mir-4747, hsa-mir-4748, hsa-mir-4749, hsa-mir-4751, hsa-mir-4753, hsa-mir-4755, hsa-mir-4756, hsa-mir-4761, hsa-mir-4762, hsa-mir-4763, hsa-mir-4765, hsa-mir-4766, hsa-mir-4769, hsa-mir-4771-2, hsa-mir-4774, hsa-mir-4777, hsa-mir-4779, hsa-mir-4781, hsa-mir-4782, hsa-mir-4786, hsa-mir-4796, hsa-mir-4797, hsa-mir-4799, hsa-mir-4803, hsa-mir-4804,
hsa-mir-484, hsa-mir-491, hsa-mir-4999, hsa-mir-499a, hsa-mir-5000, hsa-mir-5001, hsa-mir-5003, hsa-mir-5006, hsa-mir-5009, hsa-mir-503, hsa-mir-5047, hsa-mir-5088, hsa-mir-5089, hsa-mir-5090, hsa-mir-5091, hsa-mir-5094, hsa-mir-5096, hsa-mir-542, hsa-mir-544b, hsa-mir-548a-3, hsa-mir-548ac, hsa-mir-548al, hsa-mir-548aq, hsa-mir-548ar, hsa-mir-548aw,
hsa-mir-548ax, hsa-mir-548bb, hsa-mir-548d-1, hsa-mir-548j, hsa-mir-548n, hsa-mir-548o-2, hsa-mir-548s, hsa-mir-548u, hsa-mir-548v, hsa-mir-550a-1, hsa-mir-550a-2, hsa-mir-550a-3, hsa-mir-553, hsa-mir-554, hsa-mir-555, hsa-mir-5579, hsa-mir-558, hsa-mir-5581, hsa-mir-5582, hsa-mir-5585, hsa-mir-5587, hsa-mir-5591, hsa-mir-562, hsa-mir-567, hsa-mir-5687,
hsa-mir-569, hsa-mir-5690, hsa-mir-5692b, hsa-mir-5695, hsa-mir-5697, hsa-mir-5702, hsa-mir-5706, hsa-mir-571, hsa-mir-574, hsa-mir-576, hsa-mir-579, hsa-mir-580, hsa-mir-581, hsa-mir-583, hsa-mir-586, hsa-mir-589, hsa-mir-590, hsa-mir-591, hsa-mir-593, hsa-mir-597, hsa-mir-598, hsa-mir-599, hsa-mir-601, hsa-mir-607, hsa-mir-6070,
hsa-mir-6079, hsa-mir-611, hsa-mir-612, hsa-mir-6125, hsa-mir-613, hsa-mir-6133, hsa-mir-614, hsa-mir-616, hsa-mir-6165, hsa-mir-617, hsa-mir-618, hsa-mir-620, hsa-mir-621, hsa-mir-623, hsa-mir-624, hsa-mir-625, hsa-mir-626, hsa-mir-627, hsa-mir-628, hsa-mir-630, hsa-mir-632, hsa-mir-636, hsa-mir-637, hsa-mir-638, hsa-mir-639,
hsa-mir-640, hsa-mir-641, hsa-mir-643, hsa-mir-644a, hsa-mir-647, hsa-mir-648, hsa-mir-6501, hsa-mir-6502, hsa-mir-6506, hsa-mir-6508, hsa-mir-6511a-1, hsa-mir-6512, hsa-mir-6514, hsa-mir-6515, hsa-mir-6516, hsa-mir-658, hsa-mir-659, hsa-mir-661, hsa-mir-664a, hsa-mir-664b, hsa-mir-671, hsa-mir-6719, hsa-mir-6722, hsa-mir-6726, hsa-mir-6728,
hsa-mir-6729, hsa-mir-6733, hsa-mir-6734, hsa-mir-6735, hsa-mir-6737, hsa-mir-6739, hsa-mir-6740, hsa-mir-6741, hsa-mir-6742, hsa-mir-6743, hsa-mir-6746, hsa-mir-6747, hsa-mir-6748, hsa-mir-6749, hsa-mir-675, hsa-mir-6750, hsa-mir-6751, hsa-mir-6752, hsa-mir-6755, hsa-mir-6757, hsa-mir-6758, hsa-mir-6759, hsa-mir-6762, hsa-mir-6766, hsa-mir-6767,
hsa-mir-6768, hsa-mir-6769a, hsa-mir-6770-1, hsa-mir-6770-3, hsa-mir-6771, hsa-mir-6775, hsa-mir-6776, hsa-mir-6778, hsa-mir-6779, hsa-mir-6780a, hsa-mir-6780b, hsa-mir-6781, hsa-mir-6783, hsa-mir-6785, hsa-mir-6786, hsa-mir-6787, hsa-mir-6789, hsa-mir-6790, hsa-mir-6791, hsa-mir-6793, hsa-mir-6797, hsa-mir-6798, hsa-mir-6799, hsa-mir-6800, hsa-mir-6801,
hsa-mir-6802, hsa-mir-6803, hsa-mir-6804, hsa-mir-6805, hsa-mir-6806, hsa-mir-6807, hsa-mir-6810, hsa-mir-6812, hsa-mir-6816, hsa-mir-6818, hsa-mir-6819, hsa-mir-6822, hsa-mir-6824, hsa-mir-6825, hsa-mir-6826, hsa-mir-6827, hsa-mir-6830, hsa-mir-6831, hsa-mir-6832, hsa-mir-6833, hsa-mir-6834, hsa-mir-6835, hsa-mir-6836, hsa-mir-6837, hsa-mir-6838,
hsa-mir-6839, hsa-mir-6840, hsa-mir-6843, hsa-mir-6844, hsa-mir-6845, hsa-mir-6847, hsa-mir-6848, hsa-mir-6849, hsa-mir-6850, hsa-mir-6851, hsa-mir-6852, hsa-mir-6853, hsa-mir-6854, hsa-mir-6855, hsa-mir-6856, hsa-mir-6857, hsa-mir-6859-1, hsa-mir-6859-3, hsa-mir-6860, hsa-mir-6862-1, hsa-mir-6862-2, hsa-mir-6864, hsa-mir-6865, hsa-mir-6866, hsa-mir-6868,
hsa-mir-6869, hsa-mir-6870, hsa-mir-6871, hsa-mir-6872, hsa-mir-6873, hsa-mir-6874, hsa-mir-6875, hsa-mir-6876, hsa-mir-6877, hsa-mir-6878, hsa-mir-6879, hsa-mir-6880, hsa-mir-6881, hsa-mir-6882, hsa-mir-6884, hsa-mir-6885, hsa-mir-6886, hsa-mir-6888, hsa-mir-6889, hsa-mir-6890, hsa-mir-6891, hsa-mir-6892, hsa-mir-6893, hsa-mir-6894, hsa-mir-6895,
hsa-mir-7-1, hsa-mir-708, hsa-mir-7106, hsa-mir-7107, hsa-mir-711, hsa-mir-7110, hsa-mir-7111, hsa-mir-7113, hsa-mir-7150, hsa-mir-7160, hsa-mir-7161, hsa-mir-744, hsa-mir-761, hsa-mir-762, hsa-mir-765, hsa-mir-769, hsa-mir-7703, hsa-mir-7705, hsa-mir-7706, hsa-mir-7844, hsa-mir-7847, hsa-mir-7851, hsa-mir-7855, hsa-mir-7856, hsa-mir-7973-2,
hsa-mir-7974, hsa-mir-7976, hsa-mir-8055, hsa-mir-8072, hsa-mir-8073, hsa-mir-8077, hsa-mir-8085, hsa-mir-8086, hsa-mir-875, hsa-mir-877, hsa-mir-885, hsa-mir-922, hsa-mir-92a-1, hsa-mir-92b, hsa-mir-93, hsa-mir-933, hsa-mir-934, hsa-mir-937, hsa-mir-939, hsa-mir-940, hsa-mir-942, hsa-mir-943, hsa-mir-98, hsa-mir-99a, hsa-mir-99b
